TG(20:4(5Z,8Z,11Z,14Z)/14:1(9Z)/22:6(4Z,7Z,10Z,13Z,16Z,19Z))
Homo sapiens, Harmonizome dataset HMDB Metabolites of Enzymes

Link: http://www.hmdb.ca/metabolites/HMDB54098
Set type: metabolite
Association: protein-metabolite associations by manual literature curation
Measurement: association by literature curation

Genes (34):
MOGAT3, APOA1, PNLIPRP2, CETP, SLC27A1, LIPF, LIPC, CEL, MGLL, PNPLA3, P4HB, PNPLA4, CES1, PNLIPRP1, APOE, APOB, CPT2, PNLIP, CPT1B, MOGAT1, CPT1A, DGAT2, MOGAT2, LIPE, CD36,
PLB1, APOC3, LIPA, LIPG, DGAT1, MTTP, APOA4, APOA5, LPL
